# Epithelial to mesenchymal transition in colorectal cancer

Organism: Homo sapiens
Source: PTMsigDB
Category: WikiPathways pathway sites

Proteins with sites that go up (1):
- TWIST1 (twist family bHLH transcription factor 1): S68 up

Proteins with sites that go down (1):
- SNAI1 (snail family transcriptional repressor 1): S96 down; S246 down; T203 down; S11 down
